# negative regulation of neurogenesis

Organism: Homo sapiens
Source: Gene Ontology annotations
Aspect: biological process
Evidence codes: IDA direct assay; IEA electronic annotation; ISS sequence or structural similarity; TAS traceable author statement

Any process that stops, prevents, or reduces the frequency, rate or extent of neurogenesis, the generation of cells within the nervous system.

Genes annotated directly (9):
- B2M (beta-2-microglobulin): involved in, IDA (occurs in dentate gyrus of hippocampal formation; occurs in adult organism) PMID:26147761; IEA
- CCL11 (C-C motif chemokine ligand 11): involved in, ISS (occurs in dentate gyrus of hippocampal formation); IEA
- DYNLT1 (dynein light chain Tctex-type 1): involved in, ISS
- IL1B (interleukin 1 beta): involved in, TAS PMID:20018408
- IL6 (interleukin 6): involved in, TAS PMID:20018408
- PAX6 (paired box 6): involved in, ISS
- REST (RE1 silencing transcription factor): involved in, ISS
- TNF (tumor necrosis factor): involved in, TAS PMID:20018408
- WNT7A (Wnt family member 7A): involved in, IDA PMID:12843296

Genes annotated directly: involved in, IEA (9):
ABCC8 ARHGEF2 CTNNB1 HES1 IGDCC4 LHX2 PITX3 PRTG TRIM11

Genes annotated directly: involved in, ISS; IEA (6):
- APPL2 (adaptor protein, phosphotyrosine interacting with PH domain and leucine zipper 2)
- HOOK3 (hook microtubule tethering protein 3)
- NOTCH1 (notch receptor 1)
- PCM1 (pericentriolar material 1)
- SORL1 (sortilin related receptor 1)
- WNT3A (Wnt family member 3A)

Further genes annotated to more specific terms (73):
- ARHGAP4 (Rho GTPase activating protein 4)
- ASCL2 (achaete-scute family bHLH transcription factor 2)
- ATOH1 (atonal bHLH transcription factor 1)
- BCL11A (BCL11 transcription factor A)
- CDH1 (cadherin 1)
- CDKL3 (cyclin dependent kinase like 3)
- CERS2 (ceramide synthase 2)
- CNTF (ciliary neurotrophic factor)
- CNTFR (ciliary neurotrophic factor receptor)
- DAAM2 (dishevelled associated activator of morphogenesis 2)
- DCC (DCC netrin 1 receptor)
- DICER1 (dicer 1, ribonuclease III)
- DIP2B (DIP2 acetate--CoA ligase B (putative))
- DPYSL5 (dihydropyrimidinase like 5)
- DRD3 (dopamine receptor D3)
- DUSP10 (dual specificity phosphatase 10)
- EFNB3 (ephrin B3)
- EPHA7 (EPH receptor A7)
- F2 (coagulation factor II, thrombin)
- FGF13 (fibroblast growth factor 13)
- GDI1 (GDP dissociation inhibitor 1)
- GDPD2 (glycerophosphodiester phosphodiesterase domain containing 2)
- GORASP1 (golgi reassembly stacking protein 1)
- HES5 (hes family bHLH transcription factor 5)
- IDH2 (isocitrate dehydrogenase (NADP(+)) 2)
- KIAA0319 (KIAA0319)
- LDLR (low density lipoprotein receptor)
- LRP4 (LDL receptor related protein 4)
- MAG (myelin associated glycoprotein)
- MAP2 (microtubule associated protein 2)
- MBD1 (methyl-CpG binding domain protein 1)
- MCF2 (MCF.2 cell line derived transforming sequence)
- MIR137 (microRNA 137)
- MIR146A (microRNA 146a)
- MIR181B1 (microRNA 181b-1)
- MIR181C (microRNA 181c)
- MT3 (metallothionein 3)
- NEGR1 (neuronal growth regulator 1)
- NF1 (neurofibromin 1)
- NOG (noggin)
- NR1D1 (nuclear receptor subfamily 1 group D member 1)
- PTEN (phosphatase and tensin homolog)
- PTN (pleiotrophin)
- PTPRS (protein tyrosine phosphatase receptor type S)
- RAPGEF2 (Rap guanine nucleotide exchange factor 2)
- RGMA (repulsive guidance molecule BMP co-receptor a)
- RNF10 (ring finger protein 10)
- RNF6 (ring finger protein 6)
- RTN4 (reticulon 4)
- RTN4R (reticulon 4 receptor)
- RUFY3 (RUN and FYVE domain containing 3)
- SEMA3G (semaphorin 3G)
- SEMA5A (semaphorin 5A)
- SEMA6C (semaphorin 6C)
- SEMA6D (semaphorin 6D)
- SIRT2 (sirtuin 2)
- SKI (SKI proto-oncogene)
- SLIT1 (slit guidance ligand 1)
- SOX10 (SRY-box transcription factor 10)
- SOX11 (SRY-box transcription factor 11)
- SPP1 (secreted phosphoprotein 1)
- SYT4 (synaptotagmin 4)
- TGFB1 (transforming growth factor beta 1)
- THY1 (Thy-1 cell surface antigen)
- TMEM98 (transmembrane protein 98)
- TRAK2 (trafficking kinesin protein 2)
- TREM2 (triggering receptor expressed on myeloid cells 2)
- TRIM46 (tripartite motif containing 46)
- TRPC5 (transient receptor potential cation channel subfamily C member 5)
- TSPO (translocator protein)
- ULK1 (unc-51 like autophagy activating kinase 1)
- ULK2 (unc-51 like autophagy activating kinase 2)
- YWHAH (tyrosine 3-monooxygenase/tryptophan 5-monooxygenase activation protein eta)

Identifier: GO:0050768
Synonyms: down regulation of neurogenesis; down-regulation of neurogenesis; downregulation of neurogenesis
Parent terms: is a negative regulation of cell development; is a regulation of neurogenesis; is a negative regulation of nervous system development
Regulates: negatively regulates neurogenesis
Child terms with annotated genes: negative regulation of neuroblast proliferation (4); negative regulation of gliogenesis (34); negative regulation of short-term neuronal synaptic plasticity (1); negative regulation of axonogenesis (34); negative regulation of dendrite morphogenesis (5)
